REACTOME_PENTOSE_PHOSPHATE_PATHWAY
Mus musculus, MSigDB 2026.2.Mm, Reactome pathways

Pentose phosphate pathway

Exact source: R-MMU-71336

Members (13):
Dera, G6pdx, Pgd, Pgls, Pgm2, Prps1, Prps2, Rbks, Rpe, Rpia, Shpk, Taldo1, Tkt
